Transcription factor: HES6 (hes family bHLH transcription factor 6)
Species: Homo sapiens
Database: TFLink, small- and large-scale evidence

Targets (2):
ASCL1 HTR1A
